adenine transmembrane transporter activity
Homo sapiens, Gene Ontology annotations

Enables the transfer of adenine, 6-aminopurine, from one side of a membrane to the other.

Identifier: GO:0015207
Parent terms: is a purine nucleobase transmembrane transporter activity
Aspect: molecular function
Evidence codes: IDA direct assay; TAS traceable author statement

Genes annotated directly (5):
- SLC43A3 (solute carrier family 43 member 3): enables, IDA PMID:26455426; IDA PMID:30910793; IDA PMID:32339528
- SLC29A2 (solute carrier family 29 member 2): enables, IDA PMID:21795683
- SLC25A5 (solute carrier family 25 member 5): enables, TAS PMID:2168878
- SLC29A1 (solute carrier family 29 member 1 (Augustine blood group)): enables, IDA PMID:21795683
- SLC25A4 (solute carrier family 25 member 4): enables, TAS PMID:2823266
